Organism: Danio rerio
Source: miRecords validated targets

Validated targets (1):
- LOC561754: PMID 15585662

microRNA: dre-let-7a
